# monilethrix

Organism: Homo sapiens
Source: Harmonizome dataset DISEASES Text-mining Gene-Disease Association Evidence Scores
Set type: disease
Association: gene-disease associations from automated text-mining of biomedical literature
Measurement: association by text-mining

OMIM mapping confirmed by DO. [SN]. (Human Disease Ontology, DOID_0050472)

Genes (25):
KRT86, DSG4, KRT81, KRT83, KRT9, KRT2, KRT6A, APCDD1, KRTAP11-1, KRT6B, SNRPE, LPAR6, LIPH, BAG4, HOXC13, KRT16, CDSN, FOXN1, RIPK4, JUP, TCHH, LEF1, TP63, IVL, GJA1
